Organism: Homo sapiens
Source: ChEA3 tissue library, fibroblast
Content: genes co-expressed with the factor in samples of this tissue

Co-expressed genes (300):
RP11-613F7.1, RP4-654H19.2, RP11-112N23.1, SPTB, RPS23P8, RPL37P2, BSND, ARPC3P1, DNAJB7, RP11-848P1.9, LHFPL5, IL12RB1, CARNS1, DNAJC1, KANK3, PLEKHH2, RP3-455J7.3, RPS7P14, HNRNPA3P4, FAM74A4, CRIP2, AC105339.1, KAT6A, NDUFA5P6, SMIM12,
RP11-84O12.2, DTWD2, RP11-749H20.3, ACTBP6, RPL7P13, NACAD, ZNF619P1, NUCKS1P1, GPR173, HDIP1, MRPL16, SMIM5, DUXAP7, EFCAB6, RP3-406A7.3, CRYZ, PHOX2A, PRRG1, P2RX7, RP11-15J10.8, SCN11A, AC005154.7, RP11-176H8.1, NOS2P3, BDH1,
CTD-2319I12.10, UTP23, ELP2, MARCHF9, LRRC37B, SPAG17, RP11-747H12.5, ZSWIM7, FAM209A, AC110615.1, JAGN1, ZNF438, TMEM78, FBXO6, CA13, UGT1A7, TUBBP1, SHROOM2, OPRD1, MSANTD1, OLA1P3, SRP72P2, MCOLN2, TCEAL6, C12orf76,
NINL, RHBDL2, LPO, LRIF1, CNBD2, OGFOD3, CTD-2554C21.2, AC084219.2, C1QTNF4, ZFP14, HSPE1P10, AC000095.12, FAAP24, ZNF14, TMEM60, TMEM25, LGALS3, MTIF3, TRMT10A, RPL23, ERVFRD-1, FCRL2, SEPTIN7P1, CCNJP2, LRRC49,
POLHP1, RP11-567M21.3, SNRPG, PRR13P2, RARS1, PARD6G, IFIT5, ZC3H12D, SPCS1, CTD-2533K21.1, UBE2B, MTO1, KLK10, ZNF404, AC006994.1, PTCHD1, ZNF486, CTD-2320J21.1, ABCC6, SPRYD7, CSNK1A1, ADAMTS7P4, DEMA1, RASAL1, HNRNPA3P12,
MAPK1IP1L, SH2D6, MTND6P9, MRPL35P1, CHURC1-FNTB, API5P2, GLUD1P6, CEP126, UTP3, CNEP1R1, RPL35P5, LYPD5, LGSN, ABHD1, RP11-310N16.1, PNPO, TMEM145, C1orf167, PRXL2C, UBXN2A, TULP3P1, RP11-63K6.1, BAIAP2L1, C6orf62, VWC2,
UTP6, MTND6P15, ACTL11P, ZNF345, PEX11B, RIT1, RP11-589M4.4, CAPZA1, C1orf56, LRRD1, CPSF6, SLC60A1, SLC25A52, SLC25A30, FUT2BP, BEND6, COL9A1, POU6F1, ADRA1A, SKP1, MITD1, RPL36AP29, TAS2R4, RWDD2B, LCN15,
CHP1, TSPAN19, HINFP, LCA5L, VAV1, FTLP2, SEC22B, FAIM, AC133965.1, HNRNPA1P72, PON2, FBXL18, CCDC144BP, KCP, RABL2A, PCDHGA8, TXNL1, PUS10, TBC1D23, SERPINA10, PSME2P2, RP11-624J6.2, GREB1, PIGP, TMEM169,
AC254788.1, PYGO1, SLC47A2, ZNF557, RGS13, PTP4A2, CDK5RAP1, PLK3, TRA2A, SEC61B, ERP44, MRPL1, HNRNPA1P67, SLC25A51P3, MISFA, RP11-548H18.2, LIN7C, ZRANB3, AGMO, CAMKMT, FTLP6, MIOX, SMIM19, CSTF1, CIMIP5,
ZNF415, MGAT4EP, YBX1P2, TVP23B, AC007253.1, NDUFA5, ATRIP, EIF1, CA5A, TMX1, KPNA1, PHACTR2, FAM229B, ARID5B, LSM12, VDAC3, SLC16A12, MARCKS, ZFP28, FAM209B, TBPL1, SLC30A2, RNFT2, CDH17, AGAP12P,
PADI4, FKBP14, YBX1P3, UVSSA, LDLRAD1, ZNF684, STMND1, ATP1B4, DNAI4, KCNE3, GATAD1, TVP23C, PIGF, FGF13, SLC39A11, TMEM116, HIGD1AP2, CBLIF, RP11-64K7.1, CLEC7A, CTD-2267D19.4, COL20A1, BABAM2, TRAPPC2B, CDK5P1,
NOAZFP, PDCL3P3, CYP4F62P, RP3-340B19.2, USP9YP4, CATSPER2, ONECUT3, UTP11, PPP1CB, SERBP1P5, DYNC2LI1, LYRM7, SLC35G2, RP11-54J7.2, CYP20A1, HSD17B11, STRN3, RAP2C, PRXL2A, PLA2G7, NKIRAS1, RPL31P7, RP11-96C23.11, LEPROTL1, SLC23A3

Transcription factor: ZNF223 (zinc finger protein 223)
